SET domain binding
Rattus norvegicus, Gene Ontology annotations

Binding to a SET domain of a protein. SET domains are named after three Drosophila proteins that contain this domain: Su(var), E(z) and trithorax. SET domains are associated with histone lysine methylation.

Identifier: GO:0070984
Synonyms: SET binding
Parent terms: is a protein domain specific binding
Aspect: molecular function
Evidence codes: ISO sequence orthology

Genes annotated directly (1):
- Wiz (WIZ zinc finger): enables, ISO
